polyprenal reductase activity
Caenorhabditis elegans, Gene Ontology annotations

Catalysis of the reaction: ditrans,polycis-polyprenal+ H+ + NADPH = ditrans,polycis-dolichal+ NADP.

Identifier: GO:0160198
Parent terms: is a oxidoreductase activity, acting on the CH-CH group of donors, NAD or NADP as acceptor
Aspect: molecular function
Evidence codes: IBA biological aspect of ancestor; IEA electronic annotation; ISS sequence or structural similarity

Genes annotated directly (1):
- srdf-3 (Polyprenal reductase): enables, IEA; ISS; IBA
